# BT474 BREAST

Organism: Homo sapiens
Source: Enrichr library Cancer Cell Line Encyclopedia
Set type: genes highly expressed in a cancer cell line relative to other lines
Resource: https://portals.broadinstitute.org/ccle/home

Genes (206):
CWC25, ACACA, SLC9A2, GSS, ETNK2, LOC254559, GPC5, LOC100505576, THAP6, LOC100507594, PPEF2, ESR1, DYNLRB1, CA5B, IKZF3, PCGF2, NAAA, BPIFA4P, HEATR4, SOX9-AS1, CLTC, PREX1, APPBP2, HPX, KLF8,
PIP, MUCL1, SLC24A3, TPPP, YWHAB, RAE1, FFAR2, DEGS2, ALOX15B, ANKRD30B, MAT1A, SOCS7, LMX1B, SPTSSB, ZNF564, FREM2, CYP4B1, LOC100506046, OR10J1, CT62, PRR11, LOC100131347, CLDN8, CATSPERB, SKA2,
NRK, MRPL45, UQCC1, PAAF1, DSCAM-AS1, IGFBP5, ZBTB7C, TMEM79, PHB1, CSTF1, PGR, ITCH, ELAPOR1, VCP, LOC100506974, TMEM86A, SCGB2A2, MED24, GPR83, RTF2, AGR3, MRPL49, CREB3L4, TFF1, ACOT6,
UPK1A, ORMDL3, FAM209B, HOXB13, MCM9, CPAMD8, LOC338651, PVALB, SILC1, EMSY, CRCP, INSYN1, SRCIN1, FAM3B, CLCA2, TRIM37, OTUB1, TFF3, USO1, MLLT6, MUC6, DLX3, LOC100287813, PRLR, HCAR1,
NCAM2, CYP4Z2P, MPPED2, NCOA3, ANKRD30A, PGAP3, ZNF652, PHEX, TRIL, PIP4K2B, TGFB3, COLEC12, BRINP2, MED1, STXBP4, SNTN, SRARP, NPR3, ZBED6, BPIFB1, MIEN1, PSMD3, TRIM3, SCGN, NCOA6,
SIDT1, GREB1, FBXL20, RAB6A, STARD3, C9orf152, SYNPO2L, TUBD1, CISD3, PIGU, SCGB2A1, ANKRD40, ERBB2, HEY2, TTLL11, CCDC110, NPY1R, FBXW2, STAC2, PWWP3B, CLTC-IT1, BCAS1, UBE2Z, RYR3, RCHY1,
XK, ATG2A, PIGO, MICAL2, CDK12, IRX4, ARHGEF26-AS1, ITPK1-AS1, CTNND2, AR, PFDN4, ZNF669, BCLAF3, ELF5, CRAT, GRB7, CEACAM7, RAB3D, CCDC170, SNF8, SMG8, F7, ALDH4A1, PTCHD1, PCDHB4,
LRP2, TRPC4AP, MRPL27, PPM1L, TCN1, HEATR6, RAB22A, SPDEF, PSMB3, LASP1, ALDH3B2, S1PR3, CCNG2, NAALADL2, ZNF649, DNAJC27-AS1, EPN3, RAI2, RTN4RL1, GTF2A1, RPS6KB1, COX11, SYNRG, ABCC11, DNAJC13,
TADA2A, ASCL2, PLA2G2A, USP32, SCGB1D2, DCXR
